Gene set: PMC3046639__F1
Species: Homo sapiens
Database: Harmonizome dataset PFOCR Pathway Figure Associations 2023
Description: RAS signaling pathway mutations and hypertrophic cardiomyopathy: getting into and out of the thick of it (Pathway Figure Optical Character Recognition, )
Study: PMC3046639
Link: https://pfocr.wikipathways.org/figures/PMC3046639__F1.html
Set type: pathway

Genes (13):
- NRAS (NRAS proto-oncogene, GTPase)
- BRAF (B-Raf proto-oncogene, serine/threonine kinase)
- PTPN11 (protein tyrosine phosphatase non-receptor type 11)
- NF1 (neurofibromin 1)
- SPRED1 (sprouty related EVH1 domain containing 1)
- SHOC2 (SHOC2 leucine rich repeat scaffold protein)
- HRAS (HRas proto-oncogene, GTPase)
- RAF1 (Raf-1 proto-oncogene, serine/threonine kinase)
- GRB2 (growth factor receptor bound protein 2)
- CS (citrate synthase)
- KRAS (KRas proto-oncogene, GTPase)
- CBL (Cbl proto-oncogene)
- SOS1 (SOS Ras/Rac guanine nucleotide exchange factor 1)
